# slow growth WBPhenotype:0000031

Organism: Caenorhabditis elegans
Source: WormEnrichr library RNAi Phenotypes WormBase 2018
Set type: genes associated with a phenotype

Genes (1857):
mec-7, F36D3.1, cyc-1, fbxa-165, lin-29, E03H4.8, psd-1, T20B12.7, W06E11.1, lido-14, csn-2, Y57E12AL.6, nipi-3, npp-5, F20D6.9, his-65, spl-3, rpsa-1, his-30, ZK512.2, F31D4.2, crn-3, T26E3.4, gfm-1, inx-13,
lrp-1, F41C6.2, elt-2, rpl-6, cox-4, mrpl-15, gakh-1, R07H5.11, rps-9, mep-1, his-39, pnk-4, nol-16, frm-3, his-58, fars-1, ribo-1, ubc-7, ept-1, fat-2, set-16, his-7, sys-1, eef-1B.1, egl-27,
trpp-8, let-504, uba-1, lov-1, sams-5, bckd-1B, T02H6.11, nobh-1, his-31, his-42, kdin-1, oxa-1, epn-1, C29F7.2, imp-2, lgc-54, eif-3.H, frg-1, let-721, npp-20, ins-33, T01B7.5, ZK686.2, hsp-110, nola-3,
wdr-23, hid-1, B0280.9, cbp-2, unc-60, mrpl-41, srg-69, ruvb-1, K12C11.6, ftt-2, ufd-3, enpl-1, sym-4, ugt-8, adt-2, asg-2, pbs-6, kars-1, inx-11, lsm-6, dcr-1, nlp-55, Y38E10A.33, thn-3, vhp-1,
eif-2Bdelta, msp-19, fzo-1, rpt-2, cyh-1, tads-1, exos-4.1, wdr-46, uri-1, K11H3.2, T19A6.4, mrpl-47, acdh-12, F55F10.1, eif-2Bgamma, pgm-2, rps-24, bir-1, W01A11.1, F35A5.5, npp-4, tat-5, C08F8.2, mthf-1, gdh-1,
his-49, F57B9.8, him-10, ell-1, nath-10, taf-11.3, col-170, C32F10.8, act-5, rpl-3, rga-2, usp-5, ppw-1, F23H12.5, cubn-1, gmn-1, algn-2, rha-2, mrpl-23, atfs-1, kle-2, F49H6.5, nhr-198, gfi-1, capg-1,
rps-14, egl-30, cct-4, mgl-1, sre-56, pas-3, nhr-267, ptc-2, epc-1, cdl-1, F29A7.6, C27A2.12, atp-5, M04B2.4, C43E11.9, mrps-33, eef-1G, sup-17, cyp-13A5, rpl-5, C30F12.2, pqn-80, rpn-9, unc-115, tomm-20,
nubp-1, rpl-36, ZC434.4, rpn-1, gei-13, gst-9, cox-18, T25G3.3, fbxa-163, enol-1, xrn-2, mig-6, R02F2.10, csnk-1, rpl-10a, tbb-1, cror-1, ostb-1, tbp-1, ada-2, pifk-1A, ril-2, nhx-1, his-62, fat-5,
ubc-13, tmem-39, dnj-22, gex-3, ubl-5, C16D2.1, ifc-2, Y37D8A.16, nhr-61, glp-4, mff-2, his-59, pars-2, F54B11.11, cua-1, K07A12.5, pas-5, cox-15, F58B3.4, T23D8.3, pnk-1, his-53, srfb-1, flad-1, Y95D11A.3,
fipr-1, unc-52, rpn-6.1, ctps-1, hsp-16.11, wapl-1, dnj-25, rpoa-2, rsl-24D1, nuo-2, lsm-4, hut-1, F32H5.1, C15H9.4, thn-2, mup-2, npp-11, hpo-8, dab-1, rpc-1, fat-6, gei-17, rps-17, H20J04.4, aakg-1,
nekl-2, inos-1, vha-3, eps-8, hmg-4, droe-8, bcas-2, rpb-2, Y39A1A.22, F53H2.1, efl-2, rab-1, rab-11.2, sfa-1, unc-87, ccnk-1, ints-5, act-4, mlt-9, T05H4.4, irg-7, T04G9.4, syx-5, ndub-6, ipgm-1,
mca-2, snr-4, ulp-1, arrd-17, Y67A10A.3, mdt-6, hpo-34, rnp-4, timm-17B.1, cct-1, cbp-1, rbm-26, skr-7, C29F3.7, timm-23, F22B3.8, nduf-6, unc-120, F52C6.13, flp-6, his-2, pals-33, gtf-2E2, R53.4, fah-1,
utp-14, prmt-1, F56D2.2, ant-1.4, C16A3.5, C05C12.1, nmy-2, snrp-27, dyci-1, T28D6.4, vit-3, his-22, sbp-1, Y87G2A.1, clpp-1, wah-1, emb-8, nuo-5, hda-4, pold-2, msp-50, msp-31, Y44F5A.1, sams-4, agef-1,
rpl-36A, mtig-1, sqst-5, pptr-1, uba-2, ndab-1, prp-18, T14B4.3, B0546.4, sec-61.G, acox-1.2, mboa-6, rsa-2, let-381, vtip-1, cdc-25.2, slfl-4, T12D8.5, epg-8, gex-2, atg-18, emc-1, D1069.3, his-60, mrpl-4,
C07H6.2, lgc-46, lin-7, lpd-7, C50F4.12, F30A10.9, tba-4, snr-1, ccar-1, C52E4.7, mdt-9, asb-2, F23B12.7, rpl-23A.2, hmgs-1, vab-10, ascc-1, F53B6.5, K09D9.1, lido-11, gtf-2H2C, rps-15, tftc-3, klp-15, rpac-19,
ppcd-1, cuti-1, Y19D2B.1, trpp-11, Y38E10A.24, die-1, ran-4, nspg-10, marc-2, vha-13, rpl-35, C27F2.10, T26G10.1, popl-4, xpo-2, mev-1, cyp-33C4, tag-267, nssp-7, zfp-1, mec-12, K08C9.7, K04C2.5, his-74, F42A8.1,
ndus-8, mask-1, nmt-1, pad-1, mdt-10, znf-593, sdhd-1, malt-1, pcyt-2.1, Y92H12BL.4, C50D2.1, msp-152, arp-1, mat-1, eif-2Bepsilon, vha-19, pud-4, nuo-1, F59E12.3, let-754, tnt-2, F10E7.5, pup-2, C56A3.4, cox-7C,
tct-1, znf-622, cogc-1, bus-8A, ndub-7, eif-3.J, mrps-18C, hpo-18, Y48G1C.8, ani-1, mrps-21, dve-1, Y62F5A.12, htz-1, Y23H5A.8, cdk-9, sqst-3, itr-1, mrps-23, abu-8, tag-343, cul-6, rpl-23, dlc-1, R02F2.7,
gtl-1, chs-1, ZK856.11, aka-1, let-630, hach-1, gst-19, flr-1, Y65B4A.7, rps-3, inf-1, chs-2, rme-2, Y56A3A.2, F58F12.1, rpl-7, eea-1, aspm-1, F57B9.3, gut-2, T05G5.4, rpb-8, Y6B3B.9, pas-1, sec-6,
dcaf-1, peb-1, T02G5.7, clec-210, mtl-2, hsp-16.41, col-166, tbb-4, tni-4, cdc-14, let-858, emb-5, Y57A10A.27, syf-1, gfrp-1, lpd-8, K04G7.1, clec-15, his-51, clsp-1, vrk-1, F10E9.4, mog-7, cdk-1, cox-6B,
ZK512.11, mul-1, H06I04.3, R05D3.8, dhs-28, mag-1, tin-44, bus-8, isw-1, arx-6, cyp-13A4, unc-13, egg-6, slfl-3, ehbp-1, Y65B4A.4, cyl-1, rle-1, ddx-15, gtf-2E1, rars-1, figl-1, C39F7.1, abce-1, pap-1,
arf-5, timm-17B.2, trr-1, tbx-2, hars-1, atp-1, lin-9, cul-4, F44E5.1, rbm-28, egl-18, ssl-1, T19B10.2, hsf-1, snr-2, Y53C12B.1, elac-2, osr-1, gpch-1, kbp-3, frm-10, gtf-2F1, pud-3, clec-13, cest-17,
alh-13, eif-2Bbeta, prp-38, F52B11.2, K07F5.14, cogc-5, vha-17, atp-4, mgrn-1, let-716, crp-1, mrpl-28, ncbp-1, spd-5, cdr-4, rps-3A, his-56, mrpl-37, rps-27A, aars-2, odd-2, lin-40, gpb-1, emb-4, set-33,
B0024.4, C46G7.1, rps-27, lips-11, rsp-6, npl-4.1, rfc-3, vps-37, spg-7, E02D9.1, sun-1, ndub-2, pbs-2, rars-2, sftd-3, mrps-10, syf-2, T27E9.2, lars-2, F53E10.6, F46B6.6, gtf-2H3, dpy-30, ntl-2.1, ddx-17,
Y49F6B.2, cdc-48.1, mrps-2, nhr-8, R04B5.1, dars-1, sftb-2, rpl-31, his-12, swsn-9, his-34, rpn-11, ddx-46, msp-40, B0250.8, rplp-2.2, nspd-5, C47E12.2, Y51H7C.9, ncbp-2, apm-1, rsp-1, spin-2, cyc-2.2, abi-1,
nduc-2, pha-4, C15C8.4, nsun-1, Y111B2A.12, cox-6A, mel-46, unc-70, his-37, lon-1, mlt-11, mrpl-17, pod-2, lsm-7, ttc-17, ndub-8, W05F2.4, ptc-1, W02H5.2, inx-16, sftb-1, ccdc-47, mdt-17, ceh-6, par-6,
utp-11, F33D4.6, slc-25A32, eif-4A3, fib-1, sdc-2, mrpl-46, C35D10.1, skr-1, vps-34, cope-1, czw-1, T02H6.1, garr-1, hsp-1, Y79H2A.3, F21D5.4, pdhb-1, pno-1, his-3, C05C8.7, cdr-1, syx-18, skr-2, F16B4.6,
acox-1.3, gfrl-1, maph-1.1, rplp-2.1, E02H1.1, ugt-62, F44E5.5, Y54E10A.10, W09C5.1, F59B1.8, pdcd-2, F26G1.1, sec-20, rps-8, arp-11, hsp-6, C29H12.2, clik-2, trmt-6, snx-27, mrpl-21, F55F8.2, atp-3, W09G12.8, his-47,
D2030.3, ugt-10, Y75B8A.33, vha-11, his-18, patr-1, tomm-22, rpl-30, Y82E9BR.10, ccdc-55, T08E11.1, mdh-2, vha-2, his-4, msp-74, tkt-1, nhr-67, jhdm-1, skr-10, tgs-1, sem-5, mrpl-12, vha-12, nasp-1, Y40B1B.7,
flp-2, lin-11, akap-17A, rpl-38, Y49E10.21, mtr-4, C13B9.2, emc-5, msp-33, let-49, rpl-39, crn-1, smgl-1, elo-5, pan-1, chat-1, gld-2, Y71G12B.25, let-70, hrg-13, vit-4, ugt-12, hsp-3, rpl-11.2, mdt-28,
tmem-131, let-607, hsp-16.21, sec-24.2, pro-1, his-27, algn-11, dhcr-7, top-1, his-63, smo-1, his-40, ost-1, rpl-23A.1, ekl-6, ceh-22, dsc-4, cdt-2, Y54H5A.2, C34C12.8, guk-1, his-25, K10G9.2, rps-6, gst-38,
ccf-1, nhr-80, prx-3, spe-45, unc-73, kin-3, yars-2, ned-8, let-522, R13A5.7, wbp-2, dld-1, C24D10.4, cox-5B, alh-4, K12H4.5, dcaf-13, ttc-4, grl-4, aars-1, M57.2, pyp-1, vps-4, sca-1, ben-1,
prx-5, wbp-11, fbxa-158, rheb-1, klp-16, ntfc-1, arf-1, cdk-11.1, glel-1, ZK546.2, cyp-33C6, ceh-32, ssb-1, penr-1, C32E12.4, cars-1, trmt-10C.2, zfh-2, rsp-7, irx-1, ndua-13, ril-1, mrpl-11, F44G4.1, dpy-27,
mlc-2, osm-11, krr-1, ptr-2, let-60, apy-1, spp-5, B0250.7, cchl-1, sup-37, ulp-4, clec-42, rpl-7A, F53H1.4, cct-8, act-1, msp-32, hsp-16.1, Y48A6B.3, slc-25A42, nas-11, vps-13D, vps-28, vha-15, gfi-2,
lpd-2, fat-3, mys-1, srpa-72, sas-4, ncx-2, F44E5.4, ZK1128.3, his-55, F54D5.5, Y73E7A.8, tars-1, ubc-6, Y92H12BL.1, snr-3, C37H5.5, npp-15, hsp-16.2, ZK809.8, nol-10, rack-1, K03B4.1, dohh-1, lron-2, H35B03.2,
unc-44, hrpu-1, rpl-35A, F28C6.8, nol-58, rps-25, rpb-7, T20B12.3, fau-1, mca-1, arx-5, prx-1, prx-13, rpl-17, scpl-4, F25H8.2, spt-16, prx-10, hsp-70, shn-1, swsn-4, ZK1127.4, mlst-8, Y71F9AL.12, ddx-27,
tif-1A, cdk-12, lin-35, F26A3.5, his-8, erp-44.1, stn-1, col-131, ubc-12, eat-3, bcmo-1, D2030.2, his-72, did-2, cox-5A, cyp-13A6, W07E11.1, sdz-30, F55A12.2, rpl-34, str-161, hpo-19, bcl-11, pqn-54, ZK686.1,
tir-1, dcp-66, cbp-3, rnr-1, Y71G10AR.4, let-765, wts-1, his-61, unc-40, Y111B2A.1, his-54, taf-9, K01A6.4, glrx-5, F14B6.6, nsf-1, mrps-5, lars-1, vha-8, ech-6, spcs-3, myrf-1, cdc-6, daf-18, phdh-1,
ant-1.1, act-2, F32D8.5, mlc-1, skr-9, cytb-5.1, cpl-1, mrps-9, ceh-92, Y75B8A.7, rps-12, ifg-1, rbd-1, nhr-64, gsk-3, mrpl-30, iars-2, hpr-17, nhx-2, F59A6.4, lips-12, C52E4.12, rrsr-1, sos-1, mrpl-55,
nlp-40, C47E8.11, rps-28, sptl-1, rpn-3, Y39B6A.42, D2045.9, mrpl-2, pbs-1, rpb-11, sec-10, rps-4, sec-23, pas-7, hmg-3, pbs-7, ajm-1, rbm-39, nurf-1, set-1, sago-2, fath-1, xpf-1, osm-7, icd-2,
C44B9.2, rpom-1, cacn-1, his-45, smc-3, soap-1, ZK1236.9, mcm-2, larp-1, gld-4, his-10, epic-1, nduf-9, acn-1, rpl-14, F33D11.10, rpl-26, tsfm-1, ZC262.5, hpo-11, pyk-1, set-23, dpy-28, F21D5.5, his-52,
snt-5, ptpn-22, nog-1, F57B10.8, pas-4, col-169, vps-32.1, gei-4, C50F4.4, T27A8.3, Y71F9B.6, pfd-1, gop-2, uaf-2, dkc-1, mdt-18, mdt-8, rml-1, cox-11, sec-8, cmd-1, lin-54, prx-19, spd-1, mogs-1,
T28F2.2, fln-2, msp-59, plpp-1.2, msp-49, vps-11, ngp-1, clc-8, pbo-1, lin-59, T10B5.3, col-101, sna-2, cogc-2, mdt-21, Y41C4A.9, gcy-33, C07F11.2, act-3, taf-5, ran-3, rfc-4, icln-1, mbk-1, gld-1,
dct-18, Y47G6A.9, eif-1, mrpl-32, efr-3, vha-5, sdha-1, mdt-15, sup-26, Y51H7BR.8, T06A10.2, let-767, unc-45, cec-2, lin-49, Y92H12A.5, let-355, Y47G6A.30, Y48E1B.8, ugt-11, prpf-4, fum-1, Y41D4B.11, ddl-3, mrpl-1,
snr-6, lips-13, W05H12.2, nuo-4, Y45F10D.7, vha-9, eef-2, atgl-1, rpt-4, mtm-3, Y73B3A.18, F54C9.9, acs-1, dsh-2, mrpl-18, car-1, imb-2, ifo-1, ssp-32, elo-6, nol-14, cri-3, vps-24, eif-2alpha, col-133,
utx-1, mrps-28, K05C4.2, cox-6C, C24H11.2, C27F2.4, unc-32, T08B2.4, inx-3, idha-1, trd-1, mrpl-50, gsa-1, pat-12, T04A8.7, ceh-20, prx-2, rpl-27, dot-1.1, F10E9.7, his-13, ptc-3, K12H4.3, Y77E11A.7, acox-1.4,
sop-3, pro-3, pfs-2, F43C1.7, mes-1, C16C10.1, rps-5, pars-1, popl-1, dpy-22, nhr-23, mrps-17, nucl-1, prx-12, snpc-3.4, msp-51, cyp-33C3, comt-5, mars-1, E02H1.6, ima-3, lpl-1, T08G5.1, use-1, C15C6.3,
C10G11.1, B0035.15, his-11, ugt-59, dyf-2, taf-1, nap-1, Y106G6H.8, nob-1, cfim-2, Y95D11A.1, C23H3.5, nduf-7, scav-2, lin-61, mrpl-16, ceh-86, tsr-2, aha-1, ampd-1, Y65B4A.2, cap-1, pfd-6, his-17, marc-6,
bbln-1, qars-1, his-68, rnp-6, clec-41, asg-1, nhr-91, lig-4, snpc-1.1, dhhc-8, egl-8, F32D1.3, ndg-4, rpl-12, tba-2, rps-21, F34H10.1, zmp-2, W04A8.4, rpc-2, grl-25, ifa-1, ifa-3, alh-7, rplp-0,
F27C1.3, rpt-3, his-38, unc-116, sec-3, lipl-4, Y51H7C.41, rpl-32, byn-1, hgrs-1, orc-2, hmgr-1, snap-1, his-33, his-29, rfth-1, sox-2, drh-3, rpap-2, F21H12.3, ldb-1, R05D3.6, gars-1, ufd-1, his-50,
ZK899.2, gtf-2F2, col-167, mrps-16, eat-6, mfsd-6, nhr-49, rpc-25, spdl-1, nbs-1, ugt-1, F26A10.2, rpn-8, hpo-26, trm-61A, his-1, gon-14, txt-9, wve-1, his-43, npp-2, erm-1, cdc-37, ekl-4, rsr-1,
emc-2, W05H12.1, dxbp-1, sars-1, K04C2.8, eif-3.G, prp-40, mrpl-40, aex-5, his-5, pas-6, vps-20, tufm-2, F54B11.8, met-1, ins-17, ntl-4, F56B3.2, his-44, rfp-1, nst-1, sma-1, imb-3, vbh-1, icd-1,
ula-1, F07E5.5, ama-1, C33F10.8, spe-36, bcs-1, map-2, math-33, atp-2, rsp-4, F58A6.1, W05H12.4, npp-13, exos-7, rpl-8, F53F4.11, ZC262.7, C36B1.14, abu-6, rbm-25, Y79H2A.4, rpl-24, jun-1, C26F1.3, asd-2,
alg-1, rpl-9, abt-2, skr-15, srxa-6, such-1, mafr-1, wnk-1, vars-1, hel-1, mtl-1, cdc-48.2, mrps-31, fars-3, F36A2.7, ears-1, W04D2.4, mrps-30, Y105C5A.1272, ints-3, ads-1, F54D1.6, pbs-4, dlst-1, Y62E10A.23,
ego-1, B0207.6, mrpl-42, sel-9, sap-49, idpp-2, C45E1.5, lpr-3, rpl-37.1, rpl-18, asb-1, C01B10.11, his-14, pdha-1, C44C1.1, apg-1, eme-1, nol-56, ints-4, hrpa-1, ZK1236.5, nekl-3, swsn-1, mdt-30, lin-23,
gss-1, Y53C10A.15, sec-12, sur-7, anc-1, hlh-4, rnr-2, his-6, rga-6, cdc-48.3, F45H10.2, his-57, ndub-3, rnh-1.0, nol-9, spl-1, nifk-1, mrpl-36, tbb-2, F53A3.7, nuo-3, cct-2, smap-1, dpy-7, elo-2,
nkb-1, erfa-3, snpc-4, ndab-2, coa-5, hlh-1, lir-1, C35D10.5, H41C03.1, abu-7, kbp-1, mrpl-54, F49B2.6, mrp-5, T06E6.1, adk-1, T08B1.1, T26A8.4, dph-1, Y66A7A.4, ZK795.3, his-32, gsto-1, C14B9.2, gop-3,
fbxb-13, F39G3.5, kin-20, acdh-4, mccc-2, skr-8, F40F11.3, tsn-1, prel-3, tln-1, mlt-8, sams-3, ddx-10, prp-21, F56B3.4, tin-9.2, arx-3, lido-10, phkg-1, F25H2.4, F13E6.2, ykt-6, tre-1, eat-4, qua-1,
Y57E12AL.1, col-168, ucr-1, K09H9.7, C48B6.2, sart-3, gen-1, F02E9.3, C45G9.10, skr-18, pmt-1, skn-1, nosr-1, hsp-60, mdt-22, cel-1, C48B4.9, eak-6, Y52B11A.10, mtch-1, K08F9.4, Y56A3A.6, suox-1, usp-50, mesp-1,
pcyt-1, eif-3.F, natc-1, kin-10, Y94H6A.5, rpl-13A, R148.7, bed-3, Y92H12BL.5, dcap-1, F53F1.2, dcn-1, F49C12.11, M04F3.2, gldi-1, lin-41, eef-1A.1, xpo-1, rps-26, let-611, rab-11.1, npr-23, his-64, sdha-2, glb-25,
nhr-264, asns-1, F25H5.10, vha-6, his-15, rpb-3, his-9, din-1, rpa-2, T16G1.6, pros-1, F21D5.6, rrp-8, K04C2.2, sacy-1, rpl-22, riok-1, cox-16, his-69, Y61A9LA.10, F38A1.8, ints-2, frh-1, tpxl-1, dad-1,
F10G7.5, iars-1, rpl-11.1, Y71H2AM.20, rps-29, rpl-37.2, grh-1, pxl-1, csp-2, egl-46, dre-1, cdk-8, swsn-3, Y110A2AL.4, ears-2, M03F4.6, F47B7.2, hxk-1, Y105E8B.9, rmif-2, rpl-15, Y54G11A.17, F47B8.10, cct-7, lron-12,
inx-12, T19B4.5, nstp-10, his-28, Y51F10.4, R02F2.6, F27C1.2, rfgp-1, W03F9.2, sna-3, F13H8.2, Y17G7B.18, mma-1, acdh-13, let-4, tag-297, C53H9.2, exos-1, C05C8.5, thn-1, szy-5, pmlr-1, kin-18, rpn-7, ubc-9,
mrpl-10, dli-1, ZK1240.1, lgc-31, coq-8, unc-78, adsl-1, pal-1, smk-1, cyp-33C7, spt-5, Y69H2.3, lsy-2, slc-25A37, alh-6, C36E8.4, C16A3.6, F32D8.13, ham-3, clec-117, copg-1, nuaf-6, puf-9, pab-1, Y55F3BR.1,
gkow-1, pals-17, bec-1, prx-14, rfc-1, ndub-10, pro-2, rpl-21, dis-3, clec-12, F29B9.11, mrps-34, cogc-4, tass-1, mrpl-51, sacm-1L, tba-1, ant-1.3, pept-1, tpst-1, haf-4, haps-1, bop-1, ugt-9, taf-4,
elo-3, rrp-1, gna-2, exos-9, sams-1, B0025.5, C18D11.3, gck-4, eef-1A.2, cdh-1, mrpl-48, pabp-2, mfsd-13.2, mom-5, cyc-2.1, mrps-11, spot-1, ulp-2, cts-1, xpd-1, Y37H9A.5, fbn-1, K02E2.7, capg-2, pat-10,
his-67, rsp-8, R193.2, Y71F9AL.8, rae-1, adss-1, lpd-6, gspd-1, eif-3.B, sars-2, wdr-12, iff-2, npl-4.2, Y39B6A.3, popl-7, F01G4.6, cpf-1, dlat-1, vha-1, pld-1, vit-5, Y62E10A.24, mrck-1, T21B10.3, pfas-1,
leo-1, prx-6, phb-2, gtf-2H1, rpb-6, clec-18, let-526, toe-1, C37C3.2, tax-6, drl-1, his-20, C03D6.1, rpl-10L, F32H2.6, erfa-1, his-46, mfap-1, nol-53, rps-20, gsp-2, epg-3, F41C6.3, rsp-2, tdo-2,
exoc-8, pbrm-1, mrps-18.C, suco-1, hsp-90, sdhb-1, snrp-200, pals-12, his-73, ruvb-2, uaf-1, F23H11.5, F16B4.5, rpac-40, oac-14, mom-2, pyr-1, hpl-2, bah-2, ekl-7, rnp-7, arx-2, his-21, cyp-33C5, R04F11.2,
ugt-14, hmg-1.2, zhit-2, tag-322, suf-1, F10E9.5, ZC247.1, pigb-1, ssp-36, F42C5.3, mus-81, tag-151, rtfo-1, snr-7, Y48A6C.4, glp-1, his-71, mua-6, T22H9.1, rpn-2, C25A1.16, rpt-5, ZK1127.5, wars-1, nhr-66,
cee-1, coq-1, ttm-1, lpd-9, attf-3, C05B5.4, rpoa-12, moc-5, ddb-1, rhgf-3, copa-1, ceh-27, apa-2, rme-8, T07A9.14, srxa-1, abu-15, npp-8, F54F2.7, rpl-37A, rgr-1, nud-1, rps-13, ketn-1, msp-45,
pbs-3, hsp-4, eif-3.I, K12H6.2, glit-1, gldi-11, prp-8, R07E5.7, smn-1, skpo-3, eif-6, Y41D4B.4, bus-24, emb-9, his-48, tomm-40, Y57G11C.1147, cap-2, dpy-23, got-1.2, rtcb-1, prp-4, evl-20, gob-1, his-26,
F40G9.17, chtb-1, dbr-1, C42C1.3, eif-1.A, vep-1, ndua-5, his-66, F23F1.5, eif-3.D, fat-7, pry-1, C48E7.1, phkb-1, ZK856.19, nhr-25, sec-11, K08D12.3, atad-3, chk-1, mrps-14, toc-1, Y18H1A.4, bcf-1, his-19,
tra-1, F49C12.12, rev-1, eif-2gamma, T25B9.9, prp-6, fshr-1, vgln-1, nlp-48, sek-1, clec-119, snrp-3, rpt-6, lias-1, mig-10, ogdh-1, cas-2, aldo-2, tim-1, rpt-1, W01C8.5, umps-1, F10E7.9, F10E7.6, crn-5,
rpl-18A, F09E5.11, znf-706, egl-45, bcmo-2, rps-15A, dhc-1
